# NCI-H650

Organism: Homo sapiens
Source: Harmonizome dataset Klijn et al., Nat. Biotechnol., 2015 Cell Line Gene CNV Profiles
Set type: cell line
Association: gene-cell line associations by copy number variation of gene across cell lines
Measurement: copy number variation by microarray

disease: bronchioalveolar carci- noma; non-small cell lung cancer (lung primary) (Cell Line Ontology, CLO_0008101)

High copy number (1373):
CDK2AP1 MTRFR MIR4304 LOC100507091 ARL6IP4 OGFOD2 PITPNM2 SBNO1 MIR143 MIR145 MPHOSPH9 RILPL1 TMED2 DDX55 EIF2B1 MIR3908 SNRNP35 ABCB9 TMEM52B GABARAPL1 MDC1 LOC100293704 KMT5A RILPL2 MOCS2
LOC257396 ITGA1 ITGA2 VPS37B HIP1R CCDC62 RSRC2 ZCCHC8 CLIP1-AS1 CPNE8 KNTC1 TUBB PZP DDX12P LOC728715 LOC642846 GTF2H3 BCL2L14 PZP2P MIR1244-3 LINC00987 LOC100506248 LRP6 NRM PPP1R18
DHX16 ATAT1 C6orf136 MRPS18B IER3 FLOT1 CLEC9A KIF21A CLEC2A LOC100506159 PARP8 A2ML1 CLEC12B CLEC12A RIMKLB PHC1 M6PR CLEC1B OR2H1 MAS1L OLR1 ACSM4 KLRG1 A2M LINC00612
A2M-AS1 CD163L1 CD163 CLEC7A STYK1 MANSC1 MAGOHB PRB2 YBX3 OVOS1P LOC100653225 DENR TAS2R42 FOXJ2 PRB3 LOH12CR2 LINC01252 HCAR3 HCAR2 HCAR1 C3AR1 PPP1R10 ABCF1 MIR877 KLRF2
CLEC2B CLEC1A LOC100287592 CLEC4A POU5F1P3 SP1 MAP3K12 AMHR2 PCBP2 PRR13 LOC100652999 TARBP2 NPFF FAM66C FAM90A1 ZNF705A FAM86FP LRRK2 PEX5 KLRF1 LINC00528 TRIM27 OR10C1 LINC01015 AICDA
MFAP5 APOBEC1 KLRD1 LOC401242 NECAP1 TAS2R30 LOC100129361 KLRA1P MUC19 KLRB1 LOC374443 TAS2R45 TAS2R43 TAS2R31 TAS2R46 TAS2R19 SLC2A13 CLEC4D CLEC6A CLEC4E LINC00937 ZNF311 MIR3198-1 IFITM4P SLC2A14
TRIM39-RPP21 HCG18 RPP21 TRIM39 GDF3 PELO NANOGNB NANOG CLEC4C DPPA3 UBD ALG10B HLA-L ABCD2 PRB1 CD69 CLECL1 REDIC1 PRH1-PRR4 GTF2H4 VARS2 TAS2R68P SFTA2 TAS2R7 MIR4640
DDR1 TAS2R10 PRR4 TAS2R8 TAS2R9 PRR3 PRH1 TAS2R13 SLC2A3 PRB4 KLRC4-KLRK1 KLRK1 KLRC3 KLRC2 KLRC4 KLRC1 PRH2 TAS2R20 TAS2R50 TAS2R14 HCG4 LOC554223 CLEC2D OR11A1 HLA-F-AS1
BID DEPDC7 QSER1 GABBR1 OR2H2 SNORD32B TCP11L1 MOG HLA-F HLA-G CNTN1 ZFP57 CSTF3 LINC00294 PRRG4 GNL1 LOC100129636 OR2W1 OR2B3 ADAMTS18 OR12D3 OR2J2 BCL2L13 OR2J3 OR14J1
OR12D2 HLA-E OR5V1 SDHD TIMM8B TEX12 IL18 CFAP68 FDXACB1 NKAPD1 BCO2 EMB ETV6 CRYAB PIH1D2 DLAT DIXDC1 C11orf52 HSPB2 HSPB2-C11orf52 ALG9 PTS LOC100506870 PLET1 LPCAT1
PPP2R1B CCDC73 POGLUT3 CUL5 EXPH5 HIPK3 NPAT SIK2 LAYN LOC728613 SDHAP3 CSTF3-DT ATM ACAT1 C11orf65 BORCS5 ALKBH8 SLC35F2 SLN RAB39A ELMOD1 LOC643923 TGM2 MIR34C MIR34B
HOATZ DDX10 ATF7 TOX2 SNORA71E SNORA60 SNHG11 SNORA71C SNORA71D SNHG17 SNORA71B SNORA71A BTG4 CWF19L2 LOC644277 LOC100132078 ZDHHC11 C11orf87 RDX INPP5J SMTN SGK2 POU2AF1 COLCA1 MIR4491
POU2AF2 IFT52 NUDT7 ZC3H12C SLC6A3 BPGM POU2AF3 LOC100652925 SELENOM BRD9 GDAP1L1 OSER1-DT FITM2 BPI LBP PLA2G3 MIR1260B MYBL2 ZDHHC11B NKD2 LOC100131541 KIAA1755 JPH2 L3MBTL1 OSER1
TUG1 MORC2 PCDHB1 MIR548O2 GTSF1L PCDHB8 OSBP2 MIR3928 CCDC82 RNF185 TRIP13 LIMK2 PCDHB6 PIK3IP1 PATZ1 PCDHB7 MGC15705 LINC01521 JRKL STXBP5 PCDHB17P PCDHB5 PCDHB16 MIR3200 PCDHB2
PCDHB3 PCDHB4 DUSP18 SRSF6 LOC100506688 PCDHB13 UTRN PCDHB18P PCDHB19P PCDHB14 PCDHB12 PCDHAC2 PCDHA10 PCDHB9 PCDHB11 PCDHB10 USP35 LOC100506766 PCDHAC1 MORC2-AS1 PCDHA13 PCDHA12 PCDHA11 PCDHB15 TPPP
SLC12A7 CNTN4-AS2 SLC35E4 LOC100507477 AHRR TAF7 EXOC3-AS1 CEP72 CARMN MIR3668 GRM1 KCTD21 SLC25A2 TCN2 SAMD5 SEC14L4 SEC14L6 STX11 LINC01511 RAB32 PES1 EPM2A MTMR3 MIR4635 STXBP5-AS1
KCTD16 CLPTM1L ARHGAP20 EXOC3 MIR4456 SDC4P LOC100132735 GAL3ST1 DDX11-AS1 GAB2 TSPAN11 CBLIF MRPL16 STX3 OR10V2P ANKHD1-EIF4EBP3 ANKHD1 KCTD21-AS1 HORMAD2 SLC9A3-OT1 SNORA70F GRB14 LOC100288152 TCN1 SHPRH
FBXO30 LOC100507557 AIG1 OOSP2 EIF4EBP3 IRX1 CSNK1A1 ADGRB3 MZB1 PROB1 SPATA24 SLC23A1 SLC9A3 DDX11 SIL1 PAIP2 DNAJC18 ADGB AMN1 NDUFS6 MRPL36 SRA1 MIR4457 SASH1 LOC285740
ETFBKMT MIR4465 TERT ECSCR STING1 HARS2 OR10V1 OSBP PATL1 DND1 MIR3655 HARS1 WDR55 NDUFA2 TMCO6 IK ZMAT2 DENND5B LOC283194 HIVEP2 CD14 MATR3 PHACTR2 FUCA2 YIPF5
LOC100509445 MIR3162 MPEG1 DTX4 H3-5 APBB3 SLC35A4 FGD4 BRD8 ADAT2 PEX3 KATNBL1P6 DENND5B-AS1 NME5 DNAH6 LOC100287413 CDC42BPG ZFP91-CNTF SF3B5 OR4D9 ZFP91 CAPRIN2 CCDC127 FLJ13224 SINHCAF
LPXN VTRNA1-2 VTRNA1-3 VTRNA1-1 TMEM131 HBEGF LINC01019 GLYATL1 HYMAI PLAGL1 SLC4A9 MS4A3 DCTN4 NPY6RP HNRNPA0 MS4A4A PDCD6 KIF20A FAM111B FAM111A PLEKHG4B FBXO38 WNT8A FAM13B LOC100130172
LRRTM2 MS4A4E FUNDC2P2 MS4A6A CTNNA1 ISL1 LINC01277 ZC2HC1B GABRG2 SUCLG1 EHD1 LOC642366 CDC23 SNHG4 LTV1 SPINK9 SPINK7 OR10Q1 RESF1 SNORA74A C2orf92 ACTR1B LRRC14B SDHA OVOS2P
ZAP70 ARHGAP26 OR4D11 OR4D10 OR10W1 SLC6A18 KDM3B OR9I1 OR6Q1 ZNF280A BTBD18 SELENOH TMX2-CTNND1 CTNND1 ADGRG6 IPO8 OR1S1 OR1S2 OR9Q2 OR9Q1 OR5B21 CDC25C GFRA3 LINC00941 UBE2D2
OR5B2 ZNF280B MS4A2 DNM1L TMX2 FAM53C GLYATL2 MYOT LOC153910 SPINK13 COX5B GLYAT SMIM3 NMBR VTA1 MAP4K2 PKD2L2 MS4A6E TRABD2A OR5B17 PFDN1 OR5B12 REEP2 OR4D6 GABRA1
RNF14 CNTF PCDHA9 TMTC1 EGR1 THRSP MED19 ARHGAP26-AS1 NDUFC2 HMHB1 ALG8 MIR301B MIR130B OR5B3 MEN1 LOC100653200 YARS2 BICD1 IRGM FNBP4 PPP2R2B ATG2A OR5A2 OR5AN1 NUP160
PPIL2 IRX2 IRX2-DT COL23A1 GABRB2 LOC100506858 NR3C1 YPEL1 HTR4 ETF1 MIR192 MIR194-2 GABRA6 ZNF300 GPHA2 PPP2R5B ATP6V1E1 UBE2QL1 LINC02145 SPINK6 OR5A1 CLNS1A VWA3B POTEH LOC100508046
LOC400879 OR11H1 NDUFC2-KCTD14 PAX6-AS1 MED10 IRX4 MIR4459 GNPDA1 INTS4 CLK4 JAKMIP2-AS1 RSF1 JAKMIP2 SPINK5 MIR581 HSPA9 MAJIN SLC6A19 SNORD63 ARL2 BATF2 AAMDC CECR2 KCTD14 SPRY4
MIR4277 RBM23 PRMT5-AS1 TMSB10 PRMT5 NDFIP1 PPM1F HSFY1P1 SPINK14 SLC25A18 LOC100286925 PRELID2 AACSP1 DPYSL3 MIR5197 MAPK1 ADRB2 FGF1 KIAA1549L ZNF454 LOC100505985 DEFB112 DEFB110 KCMF1 NIPAL4
PRAMENP PPP2R2B-IT1 ZNF300P1 CYSTM1 OVCH1 SPINK1 EBF1 GPR151 LOC100506675 TOP3B B3GAT1 ABLIM3 TTC1 RBM27 REM2 LRP10 NMUR2 ADAM19 MIR4707 HAUS4 AJUBA PRAME ZFP2 WT1 RCN1
TCERG1 C5orf46 GLB1L2 SH3RF2 POU4F3 VPS11 SCGB3A2 C2CD2L HINFP DPAGT1 LARS1 NSUN2 BMS1P20 MIR4697 C5orf52 PLAC8L1 SOX30 H2AX HYOU1 PWWP2A GRXCR2 ADRA1B IGSF9B MMP14 ATOX1
LOC255187 MIR584 SH3TC2 PAX6 WT1-AS GLRA1 MON1B G3BP1 LOC100652758 TENT4A HMBS ZNF354A SYCE1L ZNF354B LINC01018 XKR3 VPREB1 CRISP1 CD59 ATP10B AFAP1L1 DEFB114 DEFB113 DEFB133 ABCG4
C11orf91 EIF3M CLINT1 ANKRD36B SLC37A4 ADGRF4 SLIT3 STK32A SMCO2 NLRX1 SRD5A1 NSG2 TRIM31 PGK2 NCAPD3 LSM11 THG1L MIR3656 TRAPPC4 RPS25 VPS26B LOC285629 CRISP2 ANKRD62P1-PARP4P3 TPTEP1
CRISP3 ERGIC2 JAM3 STK10 NHERF4 KLHL42 THYN1 LINC00900 NDUFS4 POLR1HASP PFN4 RNF39 FABP6 C5orf47 FOXRED1 CENATAC NOP2 UBTD2 SNORA74B CHD4 LOC100127974 SCARNA11 ATP6V0E1 TRIM26 CCNJL
HLA-J CCT8L2 MRPS35 REP15 ACAD8 OPN5 PTCHD4 PPP1R11 POLR1H MIR103A1 MIR103B1 PANK3 PTHLH DAP RPL26L1 DOCK2 FAM228B NUDCD2 CTB-174D11.1 CCNG1 GLB1L3 HMMR CALD1 LINC01020 RPUSD4
TIRAP FAM228A CPEB4 GRPEL2 FAR2 ZNF451 LOC100506606 SPDL1 MANSC4 IFFO1 SRPRA CCDC91 ACACA TRIM15 CREBRF TRIM10 MIR4634 LOC728755 MIR146A MIR3142 LOC100507630 NPM1 LOC100130507 KIAA1586 MIR3912
TRIM40 LPAR5 FBXW11 RHAG MAT2B RARS1 FBLL1 BEND6 SPARC PIANP EFCAB9 LOC728145 TLX3 ZNF384 ING4 WWC1 BNIP1 MIR218-2 RPL23AP64 MSX2 SH3PXD2B RANBP17 LCP2 HRH2 C5orf58
SIRAL1 LOC100268168 PCYOX1L IL17B DCPS AGBL2 PKNOX2 MRPL52 RAB23 BAG2 DRC12 GAPDH SLC7A7 ACRBP LINC00645 PLCXD3 MIR585 C6 ADCY2 ANKK1 MIR4278 SPATA19 SOX5 ERGIC1 HCG9
GSEC MMUT RMND5B MCAM MAML2 DAD1 PTTG1 FST STC2 NHP2 CLIP1 TADA2A RAB2B KCNIP1 LOC100128239 MIR4301 C17orf78 NTM-AS1 LINC01366 LOC100128059 DRD2 NKX2-5 ITSN2 NTM VAT1L
SFXN1 MGAT1 NCAPD2 ABHD4 CFAP90 FLJ16171 RNF26 B3GAT1-DT CENPQ PCDHA8 C6orf141 GMCL2 SMIM23 ANKRD33B FLT4 ROPN1L OR2Y1 LINC01187 SLU7 MIR548U TOX4 FAF2 KCNMB1 INSYN2B CBL
C1QTNF2 IL12B CLTB HTR3B OXA1L PPFIBP1 LOC285627 RNF44 GLYATL3 GHR SKCG-1 COPS7A ZW10 CLDN25 LOC285626 FGF18 FOXR1 HIGD2A NOP16 USP28 ZBED8 RNF145 UBLCP1 PCSK7 GRIK4
KRT20 DBN1 SCARNA10 N4BP3 PROP1 TAGLN B4GALT7 CMBL PCDHA1 HNRNPAB SIDT2 UNC5A LOC100652768 LINC00847 HEIH TMED9 DDX41 THOC3 PDLIM7 DOK3 KRT12 METTL3 GABRP ARL10 PHYKPL
PRR7 OPCML FASTKD3 PRKAA1 MRPL51 LOC100133106 LOC100506188 PTGER4 RALGAPB CLEC3A ST3GAL4 TTC33 MIR378E DST C1QTNF5 MFRP LOC728554 PCDHA2 FAM193B LOC100128340 BOD1 UPK2 LOC285593 GPRIN1 LOC202181
TTC12 DERL1 DRD1 CNOT6 FAM153B KRT10-AS1 KRT10 LOC643201 KRT28 ENO2 ATN1 LOC729305 RPL37 SNORD72 ITPR2 LOC100507387 MARCHF6 FAM153CP COL21A1 LOC100506548 PRR7-AS1 GRK6 PFN3 F12 SLC34A1
RNU7-1 MLF2 TMPRSS5 PCDHA3 SCGB3A1 VAMP1 LOC100128482 MIR5003 RGS14 SALL2 CDHR2 EIF4E1B ZFP62 OR10G3 KRTAP4-3 KRTAP4-5 KRTAP4-4 KRTAP4-6 MIR1271 SF1 C12orf57 KRT23 NEURL1B FAM153A SIMC1
KRT26 BMAL2 HK3 CPLX2 SEMA5A NSD1 FOXI1 BHLHE41 LRRC23 ZBTB16 PTPN6 PTMS LOC729506 CADM1 LAG3 LOC100506578 KIRREL3 PCDHA4 USP2 SNCB MIR4281 NTF3 KIAA1191 KRT25 KRT27
MTRR NCAM1-AS1 MXD3 DSCAML1 PRELID1 RAB24 MIR4458HG NCAM1 KCNA5 CACNA1C SELENOP CCDC152 LMAN2 PAFAH1B2 FER1L6-AS1 GFPT2 OR10G2 MIR4492 HTR3A DUSP1 RASSF8-AS1 CCT5 FER1L6 OR4E2 RNF214
KRTAP4-11 KRT24 KRTAP4-12 CEP164 CARD6 BTNL8 MIR4458 FEZ1 HEPACAM BACE1 LOC100507560 BACE1-AS LOC729173 PATE2 TRIM29 PATE1 PATE3 RASSF8 KBTBD3 PCDHA5 BTNL3 MGC39545 PATE4 MLLT10P1 TECTA
FGFR1OP2 CTNND2 FGFR4 IL17A ROBO4 MROH2B MIR206 MIR133B ROBO3 C12orf71 PHB2 SCARNA12 MIR200C MIR141 BCL9L AASDHPPT MED21 MIR4636 KRTAP1-1 KIRREL3-AS2 KRTAP3-1 MIR3167 KIRREL3-AS3 TM7SF3 SLC37A2
CCR7 C8orf76 KRTAP1-3 KRTAP1-5 MIR4663 HLA-DQA1 LOC100509457 ANO2 KRTAP2-1 KRTAP4-9 KRTAP4-8 CXCR5 KRTAP4-7 KRTAP2-4 EMG1 GNB3 CDCA3 USP5 HEPN1 TSPAN17 KRT39 TBCEL NECTIN1 SIK3 C11orf71
OR4D5 GRIA4 SSPN OR6T1 TIGAR ATPSCKMT MIR920 HLA-DQB1 NXPE2 RBM7 C7 OR8D4 DYRK4 GRAMD1B FGF6 FGF23 KRTAP2-2 EI24 INTS13 SNORD14E SNORD14D SNORD14C HSPA8 FRG1BP MCM3
SCN3B LPCAT3 KRTAP3-2 KRTAP3-3 STT3A ZNF202 NXPE1 SNHG18 STK38L RAD51AP1 LOC100134091 FERRY3 KRTAP2-3 HYLS1 KRT40 LINC00477 TMEM218 TAPBPL CCND2 NNMT NXPE4 SNORD123 KCNA6 ACRV1 TENM2
CHEK1 MSANTD4 ZNF346 SMARCE1 TMEM225 CD9 FOXM1 GALNT8 CACNA1C-IT3 UIMC1 REXO2 ARHGEF12 PLEKHG6 C1S ITFG2 FKBP4 NRIP2 CASP12 MIR4493 PUS3 IL17F RHNO1 PCDHA6 OR6M1 ZHX1-C8orf76
GUCY2C RBP5 KLHL38 FXYD2 OR10S1 TNFRSF1A LOC643733 DCK CD27 LOC100507548 TPI1 RPL13P5 DSTNP2 SPSB2 CACNA1C-AS4 FXYD6-FXYD2 TBC1D31 ZHX1 LOC283440 LOC100507424 LOC100128242 OAF TULP3 NRGN VSIG2
ESAM MSANTD2 LOC100130428 LOC100507283 AKAP3 KRT222 CNGA3 RBM22 LMNTD1 USP2-AS1 LOC100129223 C1R TLCD5 VWA5A OR8G1 C1RL PCDHA7 SIK3-IT1 CARD17P C1RL-AS1 SPA17 PLBD1 MIR4302 POU2F3 SCNN1A
CCDC15 OR8G5 CASP4 TRIM7 LOC100507546 CASP5 OR6X1 SIAE LINC02909 PRMT8 OR8G2P FXYD6 LOC341056 THY1 CARD18 DDX25 P3H3 FYRD1 BCAT1 TMPRSS13 PANX3 LOC649133 CARD16

Low copy number (246):
NPTX1, LRRC15, MIR4523, SDHAP2, MIR570, MUC20, MIR570HG, FNDC3B, LINC01014, USP13, KCNMB2, ZMAT3, LINC00578, PIK3CA, SPATA16, DGKG, CHRD, THPO, POLR2H, MASP1, RTP1, EPHB3, RTP2, LOC100508227, CPN2,
NCEH1, GHSR, LOC100505609, PEX5L-AS2, ZNF639, MFN1, PEX5L, GNB4, MRPL47, NDUFB5, ACTL6A, MUC4, KCNMB3, NCBP2AS2, MELTF-AS1, MIR944, LOC100505920, PIGZ, TNK2, TNK2-AS1, IL1RAP, TMEM207, LINC00887, FXR1, LINC00885,
APOD, ZDHHC19, SLC51A, XXYLT1, MIR3137, PCYT1A, TPRG1, DYNLT2B, MELTF, TP63, CLDN1, TM4SF19-DYNLT2B, CLDN16, VPS8, RTP4, C3orf70, P3H2, RPL39L, ETV5, TBCCD1, HRG, CRYGS, DNAJB11, FETUB, LOC100505710,
SST, MAGEF1, ABCC5, ST6GAL1, AHSG, MIR4448, LOC253573, EHHADH-AS1, EHHADH, TM4SF19, SNORA81, SNORA4, RFC4, SNORA63, MIR1248, EIF4A2, SNORD2, PARL, DNAJC19, B3GNT5, HTR3E, KLHL24, YEATS2, MAP6D1, HTR3C,
ABCC5-AS1, HTR3D, SNHG33, MCF2L2, LAMP3, TMEM44, FLJ46066, MCCC1, NCBP2, NRROS, FBXO45, SOX2, SENP5, SOX2-OT, PAK2, RNU6-42P, CEP19, ADIPOQ-AS1, ADIPOQ, SDHAP1, NLGN1, DPPA2P3, LOC647323, HES1, LOC100507391,
LOC100505902, FAM43A, LSG1, CLCN2, TAOK1, TFRC, WDR53, TPRG1-AS2, TTC14, TNFSF10, ECT2, LPP, PPP1R2, CCDC39, NAALADL2, ATP11B, LOC100507033, ATP13A3-DT, TMEM212, GP5, FGF12, DCUN1D1, ATP13A4, SENP2, IGF2BP2-AS1,
IGF2BP2, KNG1, TRA2B, NMRAL2P, PIGX, SMCO1, RNF168, UBXN7, MIR548AQ, RUBCN, GOLT1A, ATP13A5, PYDC2, CCDC50, DLG1, PLAAT1, MGC2889, UTS2B, GMNC, SNAR-I, MIR922, H2BC1, H2AC1, PRSS16, OPA1-AS1,
OPA1, KISS1, REN, GUSBP2, ANKRD18DP, LOC100131635, MIR4797, DLG1-AS1, FYTTD1, MAP3K13, LMLN, LIPH, TMEM41A, ETNK2, CACNA1F, GNL3L, WAS, GLOD5, SUV39H1, PPP1R3F, CCDC22, FOXP3, TIMM17B, PQBP1, PIM2,
SLC35A2, SYP, ERAS, PCSK1N, HDAC6, PAGE2, WDR13, RBM3, VCF2, APEX2, TRO, ALAS2, FGD1, TSR2, PAGE5, H2AC2P, MTRNR2L10, OSTN, LRRN2, GATA1, ITIH6, PFKFB1, SNORA11, MAGED2, HSD17B10,
RIBC1, MIR28, SMC1A, USP51, CARMIL1, MAGEH1, PAGE3, MIR4536-1, GPX6, GPX5, ZSCAN12, TOB2P1, ZSCAN23, ZSCAN31, FAM156A, ZSCAN9, ZKSCAN4, ZSCAN26, NKAPL, PGBD1, ZKSCAN3
